Organism: Homo sapiens
Source: Enrichr library Orphanet Augmented 2021
Set type: genes associated with a disease
Resource: http://www.orphadata.org/

Genes (101):
ABCD2, ABHD17A, ABTB1, ADAMTS7P1, AGAP2, ANAPC2, ARHGAP33, ARHGEF1, BAP1, BIN1, BRF1, C14orf180, C1QTNF4, CACTIN, CAPN10, CARMIL2, CARNS1, CBX7, CCDC61, CCDC88B, CIC, CIDEA, CLASRP, CORO1A, CORO7,
CROCC, CRTC1, DGKZ, DTX1, EGLN2, EVI5L, FAHD2CP, FAM53B, FCHO1, FKBP8, FLYWCH1, FRS3, FXYD7, GIT1, GLI4, GRK2, GTPBP6, HDAC5, ITPKB, IZUMO4, KCNIP2, KIF21B, LIPE, MAP2K7, MAP3K10,
MAP7D1, MAPK8IP3, MAST3, MIB2, NDUFS7, NISCH, NLRP1, NOP53, NOTCH1, PDE1B, PER1, PI16, PIDD1, PIN1, PLA2G6, PLIN4, PNMA8B, PNPLA2, PNPLA6, POU6F1, PPP1R12C, PPP1R16B, PRR12, PYGM, RALGDS,
RASA4B, RASGRP2, REXO1, RTP5, SBF1, SH2B1, SH2D3C, SIPA1, SNPH, SPHK2, SPSB3, SUN2, TECPR1, TLR9, TMEM175, TNK2, TRARG1, TSC22D4, TSNARE1, TUBGCP6, USF2, VPS51, XAB2, YJU2B, ZNF775,
ZNF865

Gene set: LIPE-related familial partial lipodystrophy ORPHA:435660
